Set: Histone Deubiquitinase Activity (GO:0140934)
Species: Homo sapiens
Database: Enrichr library GO Molecular Function 2026
Set type: genes annotated to a Gene Ontology molecular function
Resource: http://www.geneontology.org/

Genes (9):
BAP1 MYSM1 USP16 USP22 USP3 USP36 USP49 USP51 USP7
